microRNA set: activin receptor signaling pathway (GO:0032924)
Species: Rattus norvegicus
Database: miEAA, GO Annotations indirect mature

microRNAs (7):
- rno-miR-30b-5p
- rno-miR-30a-5p
- rno-miR-382-5p
- rno-miR-30e-5p
- rno-miR-130a-3p
- rno-miR-30c-5p
- rno-miR-290
